Organism: Mus musculus
Source: TFLink, small-scale evidence

Targets (1):
- Csf3 (colony stimulating factor 3 (granulocyte)): inferred by curator [TRRUST]; PMID 29087512, 21455770

Transcription factor: Tlr4 (toll-like receptor 4)
